Transcription factor: ZNF235 (zinc finger protein 235)
Species: Homo sapiens
Database: ChEA3 tissue library, muscle
Content: genes co-expressed with the factor in samples of this tissue

Co-expressed genes (300):
ZNF780B PIAS2 N4BP2L2 ZNF233 RALGAPA1 BRWD1 UBR2 PCM1 TDRD3 KANSL1L ZNF407 DMD VPS13A ANKAR LNPEP MYO9A ZNF250 CEP350 ATG2B MED13 HERC1 SCAF8 ATAD2B AKAP9 GPATCH2L
ZBTB20 TTC21B VPS8 ASH1L CRYBG3 UBN2 TUT4 VPS13C SLMAP HFM1 HELZ NHLRC2 RICTOR HIPK3 EPC1 KLHL24 BAZ2B DYRK1A ZNF638 METTL25 PPP1R9A PEX1 RP11-1023L17.1 ARHGAP10 PTPN4
BRD10 TCP11L2 BIRC6 USP47 SPG11 STRN3 ZFX LCOR ZNF44 WDR7 ZNF573 B3GALNT2 ZNF782 ZBTB37 ZNF264 ZNF791 TRIM13 TAS2R30 DOP1A VPS13D ZNF790 CEP85L MDN1 NFIA CDKAL1
CEP192 ROCK2 PPP6R3 AC096949.1 ZNF17 ZNF510 WDR33 BLTP1 ZNF248 RTTN USF3 NCOR1 BMPR1A HOOK3 RNF115 ELF2 ERBIN CHD9 SP4 AC018463.4 ZNF197 ZNF844 ZNF91 ICE2 ZNF776
CENPC TOGARAM1 ZNF644 PTBP2 RP11-18B3.2 PHC3 NUP88 SECISBP2 SPPL2A MGA MDM4 ZNF721 KMT2C JAK2 RIF1 ZNF808 FANCC USP24 SNX13 PRKAA2 MTPAP CPLANE1 SETD2 INO80D NAA16
ZNF546 TSPYL6 PKD2L2 REV1 INSR ZC3H6 SALL4P7 ZNF236 PCF11 BMP2KL MIGA1 RP11-18B3.3 PCDHGB8P PCMTD1 RMND5A ARHGEF12 VCPIP1 USP34 GIGYF2 AKAP6 HECTD1 ADAM20 ANKHD1 ATP8A1 ZNF33A
NOL9 SMAD4 KCNRG TMEM131L TMEM14EP COX5BP3 SENP6 MKRN5P ZNF441 XPO4 VEZT ATF7IP SLC60A2 DPH6 LTN1 HYCC2 UBR1 NAA25 ATE1 CLASP2 MKLN1 IKZF2 RP11-15J10.8 TULP4 FBXW7
RP4-814D15.1 TUBD1 FSD1L RAB11FIP1P1 NEK10 APC SLC25A16 USP15 CLASP1 RP11-213G2.3 ZNF814 MLANA GPR18 PCNX1 UBE3A ZNF680 ZNF283 ZNF772 CAMSAP2 ZNF594 HELQ FBXO38 TAS2R13 SPATA31G1 MAP3K2
ZNF507 TAS2R43 ZNF552 LRRTM3 AC006994.1 HCFC2 ATP8A2P2 GARNL3 MLH3 RP11-176H8.1 ACOX1 SRMP2 PLEKHM3 RP11-259P15.4 MAP3K4 PTPRQ NUDT13 ZNF543 ELK4 SLC2A3P2 SOX6 PHIP PPARGC1B MED13L DMXL1
TET2 GREB1L RP11-124L9.1 CLK4 KIAA0232 RP11-420K10.1 MTR RC3H1 RP11-329J18.4 SYNE1 SYNE2 ANKRD12 UHRF2P1 SCAPER ANO5 UBR5 SIM1 ORC2 CARF STX17 AC092641.2 ABCC9 NRDE2 CTD-2540L5.9 TNKS2
DENND6A ZNF227 LIFR EGF RP11-454F8.2 FNIP1 DDX50P1 RP11-211A18.1 RP11-795J1.2 PCDHGA8 RP11-673D15.8 SHPRH UBXN2A MBNL1 MRPS30 ANKRD36 TPP2 FAM135A TTN RP11-93L14.1 RSBN1L PDE4D ZBTB44 ZNF566 PPM1L
ZNF417 ANKRD44 YTHDC2 ARHGAP5 FRY CH17-472G23.4 USP45 ZFYVE26 GNL3L NBEA QKI RPL12P20 ARID1B LRIG2 TATDN2P3 ALMS1 SSH2 ZNF606 KRIT1 CMSS1 PRELID1P3 AC003989.4 GPBP1L1 SPAG9 AGBL1
